# positive regulation of ovulation (GO:0060279)

Organism: Caenorhabditis elegans
Source: WormEnrichr library Coexpression Predicted GO Biological Process 2018
Set type: genes predicted for the term from their co-expression with genes already linked to it

Genes (200):
myo-1, mans-2, emb-9, T04B8.5, unc-43, F11E6.8, got-1.2, ptr-1, dpy-18, pat-2, nlg-1, unc-112, bli-3, haf-4, klc-2, syg-2, jph-1, C05C8.7, ceh-18, ZC190.4, dpyd-1, mca-3, eef-1A.2, glf-1, spc-1,
unc-82, unc-54, dyc-1, myrf-1, acr-8, saeg-1, vha-5, ram-2, mig-10, tln-1, grdn-1, acn-1, catp-1, unc-73, C18B2.5, B0198.3, unc-22, jac-1, egl-13, uig-1, epi-1, jmjd-3.1, set-30, apl-1, ldb-1,
frm-3, unc-89, dys-1, nid-1, clip-1, exc-5, alp-1, ptr-4, pat-4, tni-4, lam-2, C14H10.3, vha-12, F54D1.6, feh-1, kin-20, phy-2, grh-1, F43B10.1, nhr-31, shn-1, cfi-1, lev-11, rfip-1, sams-1,
vab-10, F44A2.5, nhl-1, tpa-1, act-5, plc-1, kin-2, gid-2, him-4, zoo-1, mrp-1, vab-19, acy-1, plx-2, unc-45, madd-2, nep-2, nhx-2, kin-36, snf-3, nhr-3, eps-8, unc-70, dig-1, K02G10.5,
madf-5, let-268, deb-1, hlh-30, dep-1, let-805, dre-1, twk-8, tax-6, egl-44, lin-14, egl-30, bicd-1, ipp-5, soc-2, syg-1, aex-3, sup-37, lin-1, sqt-3, pry-1, blmp-1, alg-1, unc-83, kin-29,
fut-8, tnt-4, pat-12, pept-1, ptr-18, mig-6, vha-20, myo-3, fkh-9, slt-1, bre-1, nkb-3, trak-1, asd-2, fbl-1, pxn-2, kgb-1, rrc-1, sdha-1, asb-2, act-1, unc-15, egl-19, ctsa-2, let-2,
snf-11, tsp-14, eat-17, sup-12, sem-4, cpna-1, unc-36, unc-44, ajm-1, zfh-2, rgl-1, tni-1, hif-1, F35H10.10, slo-1, mca-2, mboa-1, egl-8, acy-3, eff-1, apa-2, exc-7, zag-1, ptr-23, mlk-1,
dpy-2, gas-1, hda-4, sma-5, tnt-3, mec-5, agmo-1, unc-96, unc-53, hlb-1, C14B9.2, twk-18, unc-52, mlc-1, mup-2, tub-2, atgp-1, tag-343, unc-68, dlk-1, egl-15, rig-6, rpl-11.2, gon-1, zipt-13
